Set: AMP metabolic process
Species: Homo sapiens
Database: Harmonizome dataset GO Biological Process Annotations 2025
Description: The chemical reactions and pathways involving AMP, adenosine monophosphate. (Gene Ontology, GO_0046033)
Link: http://amigo.geneontology.org/amigo/term/GO:0046033
Set type: biological process
Association: gene-biological process associations from curated gene annotations
Measurement: association by literature curation

Genes (12):
- NT5C1A (5'-nucleotidase, cytosolic IA)
- AMPD2 (adenosine monophosphate deaminase 2)
- NUDT2 (nudix hydrolase 2)
- ADSS2 (adenylosuccinate synthase 2)
- AK4 (adenylate kinase 4)
- ADSL (adenylosuccinate lyase)
- AK3 (adenylate kinase 3)
- NT5E (5'-nucleotidase ecto)
- AMPD3 (adenosine monophosphate deaminase 3)
- AMPD1 (adenosine monophosphate deaminase 1)
- XDH (xanthine dehydrogenase)
- ADSS1 (adenylosuccinate synthase 1)
